Organism: Danio rerio
Source: Gene Ontology annotations
Aspect: biological process
Evidence codes: IBA biological aspect of ancestor; IEA electronic annotation

Genes annotated directly (1):
- hmgcs1 (3-hydroxy-3-methylglutaryl-CoA synthase 1 (soluble)): involved in, IEA; IBA

Further genes annotated to more specific terms (9):
acss2l, aclya, mvda, pdhx, pdha1b, acss1, aclyb, acss2, pdha1a

GO term: acetyl-CoA metabolic process
The chemical reactions and pathways involving acetyl-CoA, a derivative of coenzyme A in which the sulfhydryl group is acetylated; it is a metabolite derived from several pathways (e.g. glycolysis, fatty acid oxidation, amino-acid catabolism) and is further metabolized by the tricarboxylic acid cycle. It is a key intermediate in lipid and terpenoid biosynthesis.
Identifier: GO:0006084
Synonyms: acetyl coenzyme A metabolic process; acetyl coenzyme A metabolism; acetyl-CoA metabolism
Parent terms: is a acyl-CoA metabolic process
Child terms with annotated genes: acetyl-CoA biosynthetic process (8); isopentenyl diphosphate biosynthetic process, mevalonate pathway (1)
